Set: Squamous Cell Carcinoma Of Oropharynx
Species: Homo sapiens
Database: Harmonizome dataset DisGeNET Gene-Disease Associations
Link: https://www.disgenet.org/browser/0/1/0/C0280313
Set type: disease
Association: gene-disease associations curated from genetic association studies
Measurement: genetic association by data aggregation from genome-wide association and other genetic association studies

Genes (140):
TIMP3 SF3B6 TP73 ORAI1 CD44 SHH BCL2 ERBB2 ERN1 LOX MYOF HRAS CASP3 RAD51 IL1A TRH FGFR3 SPARC E2F2 LMLN PTGS2 FOXM1 CXCL8 PTEN MAGEA2
OGG1 MMP9 XPC LAMTOR2 CDKN2A IL17A ERBB3 FASLG FGFR4 MDM2 NIPBL STAT1 PRMT5 MSMB IL6 CD274 CADM1 FGFR1 MAPK1 FAS MDM4 XBP1 NAT2 AZGP1 HIF1A
PEG3 MST1 CCND1 DAPK1 MET EPHB2 TNF S100A9 MYBBP1A SMR3A CST6 IL10 MT-CO2 PPP1R2C ARHGAP24 CD33 LCN1 E2F1 RUNX3 PGR KRAS TNFRSF10B CTRL RAB25 RARB
SMUG1 BRD4 ERCC4 ZNF248 NR1H2 GSTP1 CTNNB1 TP53 KDR ING1 ESR2 S100A4 PRKCD VPS37A TGFB1 DDX20 GADL1 BRCA1 NDRG1 PDCD4 CD70 AKT1 MAGEA2B PDCD1LG2 SUB1
MMP13 DEK HELLS KDM3A ACTB AZIN2 CDK2AP2 KRT7 ATR MMP7 RAD18 EGFR CASP8 HSP90B1 APEX1 ERCC2 RAP1GAP CALR CDKN1A PTHLH ERCC5 XRCC1 TLR5 CDK10 MGMT
TLR7 MMP1 NUTM1 VCP RPP14 TMPRSS13 NOTCH1 CEP55 SFN EIF2AK3 SLC6A8 HSPA5 KRT17 CALCR CHFR
